Organism: Mus musculus
Source: Alliance of Genome Resources disease annotations
Evidence codes: IEA electronic annotation

Associated genes (1):
- Slc26a2 (solute carrier family 26 (sulfate transporter), member 2): implicated via orthology, IEA based on SLC26A2 (Hsa)

Disease: spondylolysis
A bone structure disease that involves a defect located in lumbar vertebral column.
Identifier: DOID:2300
Synonyms: Spondylolyses
Parent terms: is a bone structure disease; is a spondylosis
